Term: spinal cord
Species: Sus scrofa
Database: TISSUES (Jensen lab), knowledge channel; confidence from 1 to 5
Description: The cord of nervous tissue that extends from the brain lengthwise along the back in the vertebral canal, gives off the pairs of spinal nerves, carries impulses to and from the brain, and serves as a center for initiating and coordinating many reflex acts.
Identifier: BTO:0001279
Parent terms: part of central nervous system
Aspect: BrendaTissueOBO

Genes annotated directly: confidence 4, UniProtKB-RC (4):
- NEFM (neurofilament medium chain)
- NMU (neuromedin U)
- TAC3 (tachykinin precursor 3)
- UTS2 (urotensin 2)
